TROLEANDOMYCIN
Homo sapiens, Probes & Drugs

Targets (5):
- ABCB1 (ATP binding cassette subfamily B member 1): cellular pActivity 4.11
- CYP3A4 (cytochrome P450 family 3 subfamily A member 4): biochemical pActivity 4.7
- NR1I2 (nuclear receptor subfamily 1 group I member 2): activator
- RPLD: inhibitor
- RPMF: inhibitor
